microRNA: hsa-miR-449a
Species: Homo sapiens
Database: DIANA-TarBase v9

Targets supported by HITS-CLIP (2813):
WIPI2, IKZF5, TMEM198, CKMT2, ATG7, HOMER1, NAXE, ANKHD1-EIF4EBP3, VPS39, SMARCC1, MCM4, MMUT, RALGAPB, SPHK1, MRM3, POLR2L, RASGRP2, CRY2, NOL11, NRSN2, FH, SYNGAP1, TDP1, OTUB1, PCF11,
DHX15, PRRC2A, SLC25A25, AMOT, ARID4A, KBTBD6, SYT7, TET2, MMGT1, BICD2, WDR83, UBE2G1, USP9Y, CPLANE1, AACS, SOX4, HBG2, FERRY3, ZNF384, GUCY1A2, POLR3D, ENSG00000260272, FAM53B, OPTN, ATP8A2,
GPR85, ATRAID, POGK, SCN8A, THRB, TTC17, HIVEP2, ASF1B, UBE2QL1, RICTOR, HERC1, MARCKS, RABGAP1, USP47, EEIG1, SRPK2, UBE2Z, LRRC4, IFT22, STX6, PDCD6-AHRR, EPC1, ACOX1, CAT, SMC1A,
STAB1, AGO2, PROSER3, SGCB, SLC12A8, FBXO33, WNT5A, CD99L2, SFMBT2, GFM1, TPI1, NYAP2, MINK1, SEC24D, PTPRF, KMT2A, ALAD, TINAGL1, CAB39, AHSA1, ABI1, SRSF11, LHFPL2, PPP2R2C, NDFIP1,
SND1, OTX1, KLF4, DYNC1H1, ILKAP, NLGN2, ENSG00000288721, PDGFRB, SF3B2, SIRT2, ATRNL1, ENSG00000273734, GTPBP1, PPP6C, PIP4K2C, ENSG00000288699, MGST3, MICAL3, EPB41, UBE2V1, PCDHAC1, PCSK9, BMI1, ZYG11B, PPP2R5E,
SLC25A44, CLSTN1, PAK5, KLHL7, CCAR1, BMP2K, ATP2C1, GALNT1, ZNF184, FRY, FAABTP, EFEMP2, BCAS3, NLK, TP53BP2, CDC42BPA, SRPK1, NRDC, CDH2, COLGALT2, SYNJ1, MRTFB, MATR3, CPSF7, SPEN,
PEX19, ARB2A, ELOVL1, LAMTOR1, RBM42, SRSF1, EGR1, PRKCB, GOT1, CTBS, CLVS2, FLOT2, KIF5B, CACHD1, AKR1B1, ATG12, ANK3, IARS1, SNCG, ANKRD13A, UCK2, ZNF846, POGZ, TMUB1, KIF6,
COPS6, DIAPH1, CCNG1, GPATCH2L, LIMCH1, CTDSPL2, TICRR, DNM3, LRRC28, FKBP10, TMEM222, PGAP4, MON1B, CPB1, CNTFR, HECTD4, DPYSL4, CHLSN, RSRP1, CFAP298, TSLIG3B, ALCAM, CD34, EDC4, AGFG1,
TM7SF2, CARF, PAQR8, FANCI, TBC1D1, GABRA3, CSNK2A1, MYD88, CYP51A1, UNC13B, HSPG2, MEN1, NUDT21, ZMIZ2, OSGIN2, UBE4B, ZFYVE21, RNF112, SUCLG1, LIMA1, GNAS, SMG1, TMCO6, ZDHHC15, TFDP2,
RPS8, HSPE1, ATP13A2, L1CAM, SLC35B2, SCMH1, GRAMD1B, NCOA1, VDAC1, NSD1, FBXO2, PCMT1, YAP1, AP1G1, SPATS2, ACO2, SMARCA5, UNC79, KLHDC3, RAB11FIP4, BCL11B, SC5D, MRTFA, SIN3A, PATL1,
ATP5F1A, ARAF, ITPK1, PPM1A, TUBA1B, CNOT8, DCAF15, TM9SF2, EDIL3, ZFAND4, BAG6, DLG1, FBXW7, NBAS, CBX2, COPS2, PTAFR, CEP76, BTBD1, BTBD7, HERPUD1, EXOC1, PLPPR1, PTOV1, CMTM6,
CTTNBP2NL, AP3S2, HSPA4, SUCO, NHSL1, MATN3, SALL1, MAPK14, SLC35B4, MYRF, UBAP2, SHANK2, ZNF280B, RC3H1, GCLM, PIGO, TRUB1, ABCG4, GRIN2B, TMEM87A, TBC1D4, ENSG00000289720, LIG3, SDCBP, TMEM185A,
ENSG00000289758, CRTC3, BAG4, DDX42, HIGD2A, ASXL3, PCDHGC4, MKKS, HHIP, MCMBP, NAA15, EPB41L4B, ANTXR1, XPO4, GGNBP2, CALM2, STUM, NAA80, FOXK2, ENSG00000285330, SLC9A1, BACH1, MAT2A, IGF1R, WDR75,
DDB1, EIF5B, WASF2, NLGN4X, BCKDHA, CROT, PPAN-P2RY11, PDCD6IP, UHMK1, MRPL44, REPS2, MFN1, C12orf43, IGFBP3, DHCR24, UBAC2, NR3C2, BLTP2, RTN4IP1, GRM8, KCNQ3, PTPMT1, EOMES, GTF2H1, DNM1,
DCHS1, DDR1, VAC14, STAU1, HMBOX1, AFDN, CREB3, CALM1, TAOK1, RASA3, ALDH4A1, DIP2A, SLC10A3, LRP2BP, GPR155, LRBA, NAA50, GSK3A, SMIM13, KAT7, ACTN2, CSNK1G3, NLGN1, ADK, CLPB,
MAP3K9, QKI, ENG, EFTUD2, SIRPA, GGPS1, GHR, CEBPA, SYTL2, SMIM14, HSPA12A, PIEZO1, ATR, SOX11, MARCHF9, PSMB5, RSPO2, AFG2B, USP31, ZNF382, PSMD2, NAA30, ATP1A1, MAMLD1, TFG,
NACC2, TSEN34, PI4KA, RIC8B, KCNC1, DNAJA3, SIK3, ADAMTS4, SEC31A, MBD2, NOTCH1, ANKS1B, PTEN, CDH11, HCN2, KAT6B, LLGL2, DEDD2, PREB, TLE3, UBA6, DAZAP1, OGFRL1, KLHL5, RPS6KA3,
KANSL2, SERAC1, RBM25, PDCD11, HOOK3, TRIM2, ARK2C, MADD, RLIM, PROSER1, SLC2A1, NAP1L1, WASF1, ALS2, GNG12, PTPN6, VANGL1, NUP93, ATP2B3, LDAH, SLC8A1, CPEB2, UNKL, PSME3, SLC29A2,
BLVRA, PQBP1, RALGPS2, STMN2, ENSG00000256500, LYPLA2, RAD54L2, EPB41L1, HNRNPA2B1, DCTN3, DNAJA4, RC3H2, IGSF8, PAFAH1B1, CAND2, RREB1, ZFYVE1, FRAS1, HIPK2, PTPRO, H2AC14, BGN, P2RY12, DNAJC13, MED13,
ENSG00000282034, DOC2B, CRNKL1, TXNDC17, YWHAQ, PIGN, TOMM20, SLC25A22, STARD3, KCNF1, NPAS2, TRAK1, WDR35, RBM23, HPS3, NDUFV1, KAT6A, ENSG00000285253, HSPA13, OXSR1, PCDHGC5, TMUB2, EVI5L, SORCS1, ZFHX2,
GFPT1, ARHGAP20, DPY19L3, ANGEL2, EPHA5, CD63, CNR1, SLC6A15, TOR1AIP2, SBNO1, FANCB, XXYLT1, MED9, SLC30A4, MYNN, ST8SIA3, PARG, PELI3, GTPBP10, ZFP36L1, PCDHGC3, CKB, DTNB, CDON, LAMC3,
AXIN2, ENSG00000285589, H4C2, SLC22A23, RNF167, SRGAP3, HSPA9, CHST8, CSRNP3, TMEM131, ECPAS, COL26A1, DCAF7, PURB, GPRIN1, HDAC2, LNPEP, CPNE6, OSBPL1A, PEAK1, ARL6IP6, TPPP, SERPINF1, CANX, EZR,
WIPF1, CUTA, FOXJ2, ZFTRAF1, ENSG00000256206, ZER1, TUBA3C, RTL6, DHPS, INTS6, SNPH, TBC1D13, NET1, FAM120C, HMG20A, TYROBP, USP11, RAB3C, PJA2, TBC1D30, IDH3G, MGRN1, UBA5, PCGF2, CSPG5,
TMEM167A, WDR3, ZBTB16, ASTN2, PCBP1, RHOBTB3, EXOSC9, NTNG1, MYO1D, PKN2, LCP2, CEP19, TLR7, CDIPT, RTN1, MYO5B, ADCY1, DDX47, PHLDA1, PPME1, GALNT9, GRIK1, MAP1B, MOAP1, PPP1R12B,
CLIC4, ROBO2, ZSWIM6, AFF1, NBR1, NTN4, ADO, NFYB, PPP1R14B, MCOLN1, MARVELD1, GDA, MAST4, UBE2W, ZNRF3, PPP1CC, JAM3, NAA10, ITGA7, ENSG00000284820, PEX1, DICER1, ACADS, AKIRIN2, COPE,
EHMT2, ITPR2, PFKP, RAB3GAP2, GPHN, CAD, INTS3, ATP6V1F, SESN3, HLF, ZFC3H1, ERC2, POLR1A, TRAPPC10, HIF1A, UBR2, GFOD1, KDM5B, NSF, PCED1A, LONP1, COPS4, RANBP10, SENP3-EIF4A1, ARMCX3,
TDRD7, KRT8, ZMYM3, CYP1B1, WBP1L, OXA1L, RETREG3, CRIP3, CAPN2, SLC2A13, RABL6, HBA1, ERCC6, DGKE, DHX29, LAMTOR4, DMXL2, TIGD6, RETSAT, TMEM109, SEL1L3, ULK2, ROBO4, HERC2, MARCHF6,
SNX24, ASCC2, JADE1, ENSG00000285245, PDE7B, MMP16, GLS, TMPO, XPO5, GALNT2, NAB1, TMEM38B, TMOD1, MIDN, TMEM184B, ST14, EMC1, PPP4R4, AMER1, ZNF644, SPTB, ACTL6B, TMEM255A, GABRG2, VPS41,
ATOSB, FKBP9, CALHM1, TXNL1, MACF1, PYCR3, RNF169, LRRTM4, CLN5, ENSG00000251357, C21orf91, ZNF253, ERGIC2, ZNF611, SORL1, SCG5, TOB2, CAMK2A, PIK3R1, PTPRC, EFNA4-EFNA3, ZBTB34, PLPBP, ZNF362, DNAJC12,
SARS1, TOMM40, OGA, TRA2B, PODXL2, CNKSR2, SRCAP, PAIP2, KDM3A, CDHR1, NSD3, CAMK2D, NPTN, CHTF8, PHTF1, SP1, KIF22, CSNK1A1, CCDC12, MED16, CELF5, GAS1, SLC1A7, ERLIN2, NOTCH2,
INPP4A, PTK2, KIF5A, CDV3, EXTL2, ANKIB1, CPLX2, SLC25A16, CXXC5, DDX39B, CCNT2, KDELR1, ACAP3, DBN1, DRP2, KCNC2, CHRAC1, WDR64, GLI3, EPHA4, DLD, TIMMDC1, FARSB, ASXL1, FAM221A,
ZNF592, TLE5, XIAP, WAPL, UBE3A, PIP5K1C, MBTPS1, FAM135B, SLC44A1, GNL3, CEP170, EEPD1, ITPR1, PHC3, NPEPL1, ARID5B, EXOSC10, ZNF821, UNC13C, KCNAB2, DENND5B, SHOC2, CDKN1A, EFR3B, ARHGAP11A-SCG5,
ERC1, TBC1D24, LHFPL6, PLXNB2, CHD9, PAG1, NBEA, KIRREL3, SLC6A17, NUDT22, PSMA1, WDR26, MSANTD3-TMEFF1, ZNF281, DORIP1, HAS3, SEC24C, MFN2, HIRA, TUT4, LRRN3, LPP, LPGAT1, YPEL4, ABHD10,
PRKAB2, ENSG00000283208, SPECC1L-ADORA2A, VPS8, RRM2B, RUNX1T1, IGFBP1, MYO5A, ABHD12, DFFA, AK1, PPAT, FAR2, LIX1, MARS1, PRSS2, KPNA3, PRKAR2B, UBR3, RIMBP2, VCPIP1, PRSS8, AGO1, KIAA1549, RPSA,
SLC25A46, AIP, KIFBP, EFCAB14, NUP210, ANXA5, ZNF827, ATRX, ENSG00000285991, ENSG00000267561, KDR, SEZ6, FBXL18, CHD6, PLRG1, NUP205, GAPDH, SLC41A3, NFIB, CRIPT, CAPZB, RGL1, PCDHGB7, STAC2, STXBP5,
GALNT17, IER5, NNT, IGBP1, LAMP2, SH3GL2, PIGX, SPRED2, ZNF267, CCT3, SIPA1L1, ITPR3, TM9SF4, E2F5, RFX1, PRDM8, SUPT7L, SAMD8, CXCL14, PHF20, SULT4A1, CHPF, ENSG00000250264, MAST2, STX1A,
SAMM50, CDKN1C, SLC13A3, RRM1, MTSS1, ATXN2L, EPM2AIP1, LRCH2, RAPGEF2, MDH1, YPEL5, ZXDC, ACKR3, LRRC40, EHD3, ENSG00000288564, NUDT3, TNRC6C, PHF12, CCDC186, GCN1, MAPK1, TBC1D20, TET3, KLHL25,
APH1B, ALG6, DNER, ATP6V1G2-DDX39B, SLC49A4, WDR33, MAN2B1, RO60, SEMA6B, ZNRF1, VRK1, LRRN1, DIAPH2, RANGAP1, MAST3, RALYL, KRABD3, SLC25A33, EIF4G3, COXFA4, PLD1, G3BP1, LRRC41, DDX21, DMWD,
CTBP2, CLCN5, ERP44, TRPC4, CCDC85A, HP1BP3, MTMR12, DENND6A, ZEB2, PAXIP1, FAM107B, MYCBP2, ZNF697, FURIN, RTCB, PTPRN2, SLC7A5, ZMYND11, FOCAD, ACTN4, HBA2, SHB, MON2, EPHB6, PRMT1,
RBM38, NRP2, CXCL2, DHRS1, CNTN2, RBM4, KLHL36, SLIT1, RAB13, NICN1, ADCY2, AP2M1, NTM, ENSG00000288725, EHD1, NOTCH3, RBBP4, ENSG00000258539, MAPKAPK2, VASH2, UTP18, CACNB1, UBE2O, CAPNS1, CD81,
WDPCP, MTDH, TMEM276, ARHGAP21, EIF2S3, DISP2, REEP1, PTPN21, RAI14, PTPN14, EIF6, FBRS, PTPN23, ATP5F1B, SMG9, RAPGEF6, TPD52L2, HMGCLL1, LRIG2, CP, GOLGA4, UGT8, TANGO2, SYNE1, SLC30A8,
ESAM, ZNF292, CHMP1B, MROH1, THSD4, ENSG00000268643, LIMK2, RBM17, GPD2, EPHA2, ADGRB2, LPAR2, MAPKBP1, CNOT6, SRSF2, CNP, DCP2, VWF, NEO1, LOC128031835, TOX, PIP4P2, HCN4, OSTF1, CDK5R2,
BHLHE41, ZHX1, NFKBIZ, PCSK2, ATAD2B, SEPTIN3, NGEF, USP2, TXNL4B, WWP1, GABRA1, SF1, ECE1, PTPN11, CBFA2T2, WWC3, FRS2, GNAQ, RHBDF2, PTAR1, ZNF142, PCDH8, NEU1, POMGNT1, DDX6,
TMEM161A, RIMKLA, VPS13C, ENSG00000273217, CEP85L, TEAD1, AFMID, NUP62, CELSR2, HCN1, CTNNA3, TRIM32, ACTR3, NSA2, ATP6V1A, ESPN, ATP13A1, GPKOW, ENSG00000288550, SCAMP5, DOCK3, DMD, FLT1, SPSB4, TNFRSF1A,
MIGA2, ARID4B, CELF3, MAOB, NR2F1, AQR, MLLT3, AFG3L2, ZNF280D, NCOR1, KCND2, KLHL22, ZNF236, OLFM4, ZBTB21, TMEM63B, ST8SIA5, ABCA2, ALAS1, PPP2R2A, CALU, CNTN1, RNF216, TSPAN4, PDIA6,
PER3, TBR1, SV2C, LRRC73, PCDHAC2, COX15, TTC9B, USP8, ENO2, TRPV3, TLN2, FYB1, CDC27, KLF5, GIGYF1, PRRT1, ZDHHC17, TMEM276-ZFTRAF1, AGRN, PHOSPHO2, GRN, ATP2A2, SSR2, MAG, PLPP5,
MARK2, ANXA6, P4HTM, GSPT1, RPUSD3, HAS1, OLFM1, NBEAL1, ABTB3, R3HDM1, SCD, CDK13, PARD6A, LCP1, ELL2, CHST14, SNX33, ENSG00000288841, KDM6B, MTMR9, AHCYL1, CBX5, RBPMS2, SLC24A3, ICAM5,
PLTP, RCN1, CELSR3, STAT5B, RUBCN, ZZZ3, SOCS7, MRPL4, ZBTB7A, ARRDC3, EFEMP1, RHOG, GSS, LRIG1, CAMSAP3, GLRB, RTN3, PERP, PIAS4, STUB1, TATDN3, SYCP2, SYNPR, TOX3, GLRA3,
RASAL2, PLXDC2, GNB1, NRARP, ZBTB47, VAV3, POMK, SCN2B, TTC39C, SETD6, MFGE8, ST18, NUCB1, SNX4, RUFY2, MARK1, ASPHD1, VSTM2B, MSH2, NASP, CCDC71, SEC14L2, SLC1A4, PDE1B, SMURF1,
SF3B1, PDE2A, CTPS2, TACSTD2, DPYSL3, HNRNPR, MYCN, LRP6, CTCF, JUN, MAML1, MTMR3, TNPO1, SEMA7A, ABL2, GRIA3, SLC44A2, MCM3AP, UIMC1, HEATR5B, RB1CC1, RSU1, FZD4, NISCH, CCND1,
TACC2, FIGNL1, HADH, RAPGEF5, LYST, NCDN, POU2F1, RIMS4, LIMS1, GTF3C4, OSBPL10, CNNM3, ATP6V1H, ENSG00000285932, MSL2, PSME3IP1, ZC4H2, BCORL1, TSPYL4, TMEM63A, SAT1, LNX2, FOS, ERICH3, DTX4,
LSM14A, SLC22A17, ENSG00000279983, MPRIP, ZNF365, CADM2, KCNA3, C6orf89, DDX17, SPOPL, MKLN1, OSTM1, CTSB, PTCH1, PELI1, TENT4B, WIPF2, MCTS1, BCR, CCDC71L, ZFP91, CELSR1, ADAMTS8, ZCCHC3, CYTH2,
TMX2-CTNND1, FAIM2, THSD7A, U2AF2, HIPK3, IRX2, DNAAF9, TMSB10, CSTF1, CHD7, ERO1A, EVL, CUL7, CD99, UBE2M, B4GALNT1, DOT1L, GRHL2, SERINC3, PHF3, DYNLL2, LRPPRC, LIN54, TRIP11, ADAM23,
ENTREP3, BRI3BP, AKAP6, BHLHE40, SMG8, FAM120A, FCGR3A, APC2, SLC12A6, NR2F6, MORF4L2, MINDY3, IMP4, PRKAR1A, HECTD3, MTURN, FBXW4, PRKACB, ATF6B, CKAP5, MAP3K12, SMAD4, GPR158, MAPRE1, HIVEP1,
SETX, NACAD, MAP3K4, GLUD1, GRHPR, USO1, MTPN, NOL8, LSM14B, NDST1, MVB12B, MTCH2, PPWD1, FLRT2, BMPR1A, ADCY6, COL12A1, TMEM214, SNX14, HEATR5A, ASTN1, ZFYVE26, AMER2, PTP4A2, LSG1,
ZNF623, GAREM1, STK39, UBA1, FN1, DCUN1D4, UBE2R2, ELP1, RPL12, UNC5D, FLOT1, TRRAP, FMN1, TLCD4, CPTP, CRYBG1, RNPS1, CACUL1, UBR4, CTNND2, LASP1, ENSG00000261582, KLHL29, RPL15, FAM131B,
USP1, SNX30, EXOC6B, RORA, SPECC1L, VPS13A, PLCD3, AP3B1, TXNIP, MARK3, BEND3, NIPBL, GTF3C1, FAM219B, TRABD2A, NUCB2, MFHAS1, TGFB2, AP4B1, DHCR7, RNF7, FYRD1, PCDH7, ALDOC, GNPDA1,
LMX1B, SBDS, CABP1, TGFBRAP1, FAM114A2, MBOAT1, PLEKHA1, YTHDF3, PBX1, SYT11, MARCHF8, FARP1, MARCKSL1, ANO10, C1GALT1C1L, CAMSAP2, GYG2, TMEM11, IRF2BP2, RNF14, AIF1L, CD82, ARHGEF7, GANAB, FHOD1,
SELENON, ASB8, CCDC137, BACH2, SERPINI1, VANGL2, ARFGEF2, IGF2R, CACNG4, SLC27A2, GPCPD1, PIP4K2B, MAP3K2, ZNF200, ATP2B4, PANK2, CDKL5, IPO7, KDM4B, PDXK, ALB, PRSS1, DYNC1I1, CABYR, MEMO1,
VPS4A, AHDC1, ZBED1, TRHDE, SH3GL1, ATP5MC3, ARIH1, NUMBL, CDS2, SLC12A2, GMPR2, ING2, TGFBR3, TRIM33, FAM169A, LRFN5, ENSG00000260371, ATXN10, KDM5C, BEND6, SMARCD1, CHD2, SLCO4A1, IL6R, TRAF4,
TEF, CORO7, PC, MT-ND4, IQGAP1, MYOF, RALGDS, CDS1, PAN2, TRAPPC11, DYNC2H1, FAM171A1, ERCC4, ARFGAP2, ATP6V1C1, CD9, PNRC1, LNX1, MTRR, SOCS5, UBE2N, RESF1, ING4, DNAJC6, FAM8A1,
SLC35C1, BMP4, FBXO30, SP3, MTSS2, PLCB1, ACO1, RPLP0, ACVRL1, SH3PXD2A, EXO5, RCC2, DNAJC5, CYB5D1, PCNX1, ATP6V1B2, CGRRF1, LDLR, VPS36, FNBP1L, RAB6B, AEBP2, PHLPP2, ZCCHC7, RGS12,
OTUD1, TCF12, LZTS2, SBF2, PIK3C3, C11orf98, MEGF9, OTOF, ENSG00000288591, CUL3, CD2BP2, MYO10, GNAO1, ASH2L, GREB1, D2HGDH, FGFRL1, USP19, ENSG00000257767, EFR3A, PPIF, BAIAP2, ENSG00000286001, APC, AGK,
SEC23IP, YBX1, ULK1, FCGBP, EFL1, NEURL1, HSPB6, GPC4, MLIP, LMF2, MOBP, CSNK2B, DAGLA, ZNF672, TNKS2, MSX2, NCKAP1, GGA2, TRAPPC13, IPO8, MDGA1, MAST1, SYT5, TTBK1, SON,
PIGQ, GLT1D1, RALY, LMO4, ZBTB4, HPX, NTRK2, SPTBN1, SEH1L, DPH1, NR4A3, CTNND1, TFEB, OSBP, PIGB, PPIG, SYNJ2, NCAM1, BRD4, KTN1, LGALSL, ZNF354B, BCL9L, TNRC18, FAT1,
TMEM219, COMMD3-BMI1, FBXO41, BBS2, PPIA, UBXN4, DCX, HSPD1, MRPS15, ENSG00000285837, GOLGB1, RAI1, TMEM237, ZNF891, ZIC5, PUS3, FAT4, HACD3, ORC5, TSPAN9, TMEM108, PIP4P1, LRRFIP2, MINDY2, PTCHD4,
ZNF507, HSP90AB1, XPO1, LY6G5C, ATXN7, CBLN1, YTHDC2, PTPN12, SNTA1, CHRDL1, NR4A1, FNIP1, WARS2, RBM4B, ATXN1, ZNF639, NOP2, CTTN, TP53INP1, THOC5, PHF10, TBC1D8B, CASTOR2, MAT2B, SUGT1,
PCGF1, FLNA, GALNT13, DNAJC10, ENSG00000260170, RRAGC, AJM1, CRLF3, TRPS1, WSB2, GBA1, VHL, SHISA9, CHMP3, SLC30A7, DOP1A, FOXQ1, SIRT4, MIDEAS, BAMBI, MED24, RNF145, ORC4, YDJC, GORASP2,
RAB4B-EGLN2, CCDC47, WDSUB1, VPS35, RHOA, NADK2, LRRC7, CNOT6L, ST6GALNAC3, XPO6, BCAR1, C2CD2L, ABCC10, TRPC5, HTATSF1, IRAK1, UNC119, ENSG00000258529, LONRF3, ZNF570, ZC3H7B, SLX4, MLLT6, RECK, IGFBP6,
DSP, CEP131, GPM6A, TNC, COX18, NFIX, MBNL2, OAZ1, SPRED1, RASGRF1, GYG1, C1orf162, ZNF207, MIGA1, PREPL, KIAA1958, FMNL2, PABIR1, LAMA4, GPR137B, CTDSPL, HS3ST1, CREB3L4, OSMR, SLC9A3,
LRP12, ITSN2, PIK3IP1, NUDT9, RFT1, CISD1, FAM199X, BPTF, RAB5C, SQOR, SLIT3, NFIC, REEP3, HTT, STT3A, ENSG00000141979, CAMSAP1, JAZF1, SENP6, MAP3K5, BCL9, RAB5B, FAM222B, MRPS16, PPIB,
TMEM151A, SLMAP, PLXNA1, RPS3, FBLN1, SOAT1, CACNA2D3, SLITRK1, VPS9D1, PPP1R15B, FLNB, EIF3G, LNPK, INSYN1, APLP2, CNOT10, ANAPC4, RETREG1, WDR44, TRUB2, NOVA1, PLEKHO2, SMCHD1, IRF2BPL, SFT2D1,
ANKMY2, PEX3, TLN1, CMIP, TROAP, NBEAL2, GRM1, RBFOX1, EFNA3, PPP1R26, TMEM67, WAC, PDCD2, PTGFRN, STRAP, ADGRL4, PPAN, SEPTIN5, KDM2A, CHGB, EIF4B, SORBS1, MAP4, ERCC3, LTN1,
LRRC58, ST13, AMD1, ASS1, USP42, UQCC1, AK5, JMY, ACSL4, YY1AP1, SMPD1, GPM6B, BCKDK, GSTM4, VWA5B2, CSMD1, ASMTL, INTS4, RPS10-NUDT3, SNRNP200, PCNX3, VPS37C, CREBBP, NHS, MLLT11,
GRID2, ADCYAP1, PKIA, PSD2, ARPP21, IBTK, APBA1, SPMIP6, ENSG00000258728, FOXP2, FYCO1, CBY1, RPN1, ATP9A, FAM168B, PROKR2, FAM13C, ABCC5, AFF2, ALDOA, STMN1, WNK2, PGAP1, CPSF4, GRIN2D,
PLCG1, JUP, IQSEC3, NUDT19, MTOR, ATG4B, MARCHF1, KLF10, PDE4DIP, LBR, SSBP2, CORO1C, KCNN3, PYGO2, FBN2, NCAN, UBR7, PICALM, SPIN4, TECPR1, COLGALT1, ZFHX3, FOXG1, ENSG00000203546, PTPRJ,
PAIP2B, PPP1R8, ATP13A4, HS2ST1, PRKCA, PLK2, ZYX, MSANTD7, DPYSL2, RNASE3, SLK, MGAT4A, ANKFY1, FUBP1, UNC5A, GPI, ZDHHC7, BOP1, CORO7-PAM16, RHOT1, MCM3, INPP5A, KIAA2013, ZCCHC14, MRPS30,
GET3, EDEM3, UBAP2L, POLR2D, SEPTIN4, PGM2L1, ZSCAN30, FNDC5, LOC128092246, MAD2L2, RETREG2, ARHGAP32, RNF144B, EIF4G1, TMEFF1, TMEM144, SEMA3B, LARP1, SHMT2, NEMF, RALGAPA1, MKNK2, TUBGCP3, ENSG00000290315, AGAP1,
CLCN4, XPR1, ENC1, SPCS1, UGGT1, RASSF5, KIAA0586, LPCAT1, HNRNPUL2-BSCL2, CHL1, CIC, CADM3, DIP2C, ILK, CYFIP2, KIAA0513, PCYOX1, GPAA1, DSCAML1, CYB561, ZBTB44, ODC1, FMR1, DHX36, CCN3,
ZNF780A, ATP8A1, MBNL1, MINPP1, INA, ABCG2, MGLL, MMD, ATG2B, GAS7, TBC1D25, HNRNPF, CD47, CLIP1, NUP153, ENSG00000262526, PCGF3, KIF1B, SYNRG, FAR1, FSCN1, PANK1, NT5C2, ACAT2, DOCK10,
RPAP1, PPP3CB, DNAJB1, CMTR1, SF3A2, PDE4B, CADM4, NCS1, TAF9B, ABCC8, SETD1B, STK35, BCL2, HMGCS1, TYRO3, AMOTL1, RIMS2, NUCKS1, KCNJ11, EIF4A3, HPS6, FAM149A, CACNA1A, HMGB1, MAN2A2,
STK25, DERPC, ENTPD6, MAGED1, SEMA4C, VKORC1L1, MMS19, RCAN1, ZNF703, CNTNAP1, JDP2, LAMA1, MTUS1, TNPO2, NTHL1, BICRAL, RMND5A, CAV1, PI4KB, FZD3, ATP1A2, SEPT5-GP1BB, URB1, BLTP3A, MRPL16,
CRYZ, PPP1R3E, NDUFS1, TMEM59, KDM5A, ADCYAP1R1, IRS1, CDC42SE2, KMT2B, PTBP2, TAF15, FBXO11, IKZF3, SNRPB2, CACNA2D1, PXDN, COPG1, ZZEF1, ABCB6, RPIA, SURF4, ETFB, MYB, DSCAM, NCAM2,
ZCCHC2, NUP107, ZMPSTE24, UBE2K, HMGB3, LONRF1, MYEF2, EMP2, CHMP4B, LOXL3, ZNF451, TUBB, RHOQ, SNX19, TRAPPC9, RYR2, SMARCA2, BLOC1S5-TXNDC5, TMCC3, PRKDC, RELCH, STEAP3, DNM1L, PINK1, MT-CO3,
RMC1, PIEZO2, CORO2B, ACOT7, TM7SF3, BMPR2, LAMTOR2, CEP57L1, HNRNPA3, LRRC47, ZNF608, PGK1, TMEM33, FAM161B, KDM6A, KXD1, NLGN4Y, LTBP2, AP5M1, TMEFF2, QRICH1, SLC25A17, GSN, DCAF10, PPTC7,
ARID2, RRP12, SCN1A, DLG2, PSPC1, SNRPA, ACTR3B, TMOD2, CCDC3, RCOR3, IFIH1, UGCG, CYFIP1, SCAND1, HYCC2, DEDD, NUDT4, WDR6, P4HB, MAGEE2, ENSG00000289027, IFT172, SLC25A14, PEG10, SLC25A3,
ADAM10, RBM12, LAPTM4B, FNTB, ATMIN, ABTB1, GPD1L, NR2F2, SCAI, ANKRD11, ARHGEF37, HARS2, TOP6BL, GDAP2, MX1, ANGPTL2, ELOVL5, PDE10A, ARPP19, NAB2, WDFY3, LAMB2, SKIC8, VPS11, COMMD9,
LTBR, PRMT2, EHMT1, BCAS2, FNDC3A, TNFSF15, ZBTB24, RBM10, KALRN, HECTD2, GART, SLC41A2, UBE2E2, NPTXR, MAN2B2, MOSMO, TAF4, PTK2B, ENSG00000285641, PBX2, GYS1, ZMYND8, CELF6, SLC9A9, JADE2,
SEPTIN9, ZNF445, INO80D, RFX7, SSTR2, IDE, NDRG3, INPP5J, TMEM132D, SLC60A1, PIK3R4, COQ6, HMGA2, JAK2, IGFBP5, SEC63, NDUFS8, SLC26A2, POLK, DTNA, CDK5R1, MACROD2, TMED7, ELOA, FASTKD5,
HNRNPH2, RPL8, AGPAT1, DGCR2, SKI, CDH20, INTS10, KCTD3, CDC37L1, ENSG00000254692, KPNA1, DST, PTPRD, QTMAN, CHID1, RAB3GAP1, FEM1C, CINP, PHF2, SCAMP4, DCTN2, HUWE1, RPAP2, SPPL3, ITCH,
PRICKLE2, PRELP, MTMR4, PIGT, CPEB4, KIAA1217, C6orf62, NME7, PLEKHF2, EDC3, PTGES3L-AARSD1, PARP8, LRRC8B, TSPYL2, U2SURP, SZT2, KLF7, SMOC1, ALPL, MYRIP, HR, ENSG00000263020, E2F4, FBXO3, ARID1B,
TAP2, ZBED6, PLAGL1, HAT1, KLHL2, SH3GLB2, PGM1, ADGRB3, NIPSNAP1, DUS4L-BCAP29, SETD5, RPL35, ABCD2, PEDS1-UBE2V1, ST6GALNAC6-1, LONRF2, PHYHIPL, EIF3CL, NPPC, DSEL, POLG, MNT, TRIM9, CALN1, C5orf24,
RAP1GDS1, ENSG00000260729, NCOR2, NCKIPSD, THRA, HHATL, APLNR, SCG3, CRELD1, DELE1, PPP1CB, GSKIP, USP30, PDCD4, TMEM151B, SCN2A, RAD51C, TRIM71, KLF3, ENSG00000255432, ENTREP1, CNIH1, PHTF2, AARS2, SCO2,
HNRNPL, LAMB1, VAPA, SETD2, PALLD, ZRANB1, CYLD, APEX2, RBFOX2, RIMS1, KRIT1, HIP1, SLC4A10, DTWD1, YLPM1, RTF1, MAGI2, SEC16A, VPS54, PSMB4, FAM234B, ANKHD1, PER2, ITGB8, SNAP91,
SLC35F6, BORCS5, WIPF3, BSN, DYRK1A, RBM15, UBE3B, AEBP1, ABCA1, MICU2, SNAPC3, ZBTB33, POLR3E, CELF4, ROBO1, USP20, CHKA, ARHGAP44, USP6NL, PELO, NR6A1, EXT2, LZTS3, LONP2, VEZF1,
CDH1, NDUFA9, IRGQ, MBD6, MRPS14, ZMYM2, TUG1, TGFBR1, SIK2, NUP214, MSMO1, ST7, STX2, DDHD1, SYNDIG1L, ARPC5, IFT38, RNF138, POLR3K, NGLY1, CRIM1, ASAP1, CUL2, SLITRK2, P2RX6,
COG8, KATNB1, RAD17, PTP4A1, MBOAT7, ACVR1, FHL2, DNAJC11, DOK6, YIPF6, PRRC2B, CHURC1-FNTB, IMPA1, PDZD8, CNOT9, NWD2, PON2, TIMP2, POLD3, ITM2C, HNRNPUL2, ID2, DOCK7, NDUFC2, USP4,
ARHGAP18, ELAPOR1, ZDHHC8, ENDOD1, DSG2, EIF4A1, VCP, GLG1, DHX8, UNC5B, RORB, ENSG00000285953, PLXNA4, C5orf15, TFIP11, AHNAK2, GTF2E1, FASTKD4, ATF5, PSMC3, NAPEPLD, EI24, NR1D2, KHSRP, IPO13,
ATL2, EPHB1, GPC1, SCN3A, LPCAT3, TRAFD1, SLC16A6, FHIP2B, DDAH2, LRRTM2, C14orf132, NF1, MAPKAPK5, MBD5, HPS1, NAPG, TRIM35, TRMT61A, ICE2, PTPRK, IP6K1, LZTR1, APOLD1, CDH13, ITSN1,
SYT1, VMA21, POLR2E, ZFHX4, CSNK1G1, CNTN5, SCRIB, WDHD1, GUCY1B1, TM9SF1, MYH14, SPOCK3, VAT1, GTSE1, PPFIBP1, TIMCC, HECTD1, ZMYM4, ZNF654, ATXN7L3B, DLG3, AARSD1, ADGRE5, CERS6, VPS33A,
NDUFAF3, TMEM106B, WDR81, SLC29A1, ELP2, CANT1, COX11, HPCAL4, PPIAL4C, BRD3OS, IMMT, ZBTB18, FLRT3, PEX5L, GPS1, DMRTA2, SLC61A1, CACNA1E, TRIM39-RPP21, IRAG1, NAPA, ENSG00000283189, ENSG00000288894, PPP1R9B, NOP56,
PPA1, SPG11, PDS5A, SLC2A11, SLC16A2, FBXL20, PRKX, ENSG00000272442, GABRB2, NOL4L, BTG1, TENM3, ATRN, DLAT, CCT2, ARF3, SLC6A1, SERINC5, PAK2, TRIM28, NCAPH2, LBHD1, MOCS3, TNS1, ETHE1,
PIKFYVE, CERS2, ATF4, SNRPD2, SLC25A29, RAPGEFL1, ENTPD1, ALDH2, MTNAP1, SAP30L, ANKRD52, USP15, ITPKB, ZNF282, PSD3, LARP4B, PRR3, BRD2, DHX33, KIAA1549L, ANKRD12, SLC1A3, MSI1, TKFC, RECQL,
CUL4A, CNOT1, ADH5, PTPRT, VEGFA, BTBD6, RNF103-CHMP3, ZNF304, SLC10A7, SLAIN1, TPP2, PDCD6, MTMR10, HGH1, TANC1, ABCD3, PPM1H, STX16-NPEPL1, SESN1, UCP2, CTDSP2, GOLGA2, DDX24, TAF10, COL18A1,
COG5, OTUD5, TBCK, LRWD1, CNTNAP5, SMARCA1, PRSS3, PIANP, NRXN3, BCAN, NUMB, PHACTR4, ALG12, PTBP3, RPS18, NAV1, GLUL, RNMT, NXN, PODXL, TMED7-TICAM2, FAM13B, FRYL, KDM7A, MAP2K4,
TEAD4, KIF1C, BEND5, UBE2I, CCNF, MAPT, CCNC, ABL1, DPYSL5, LETMD1, MID1IP1, HIP1R, KLHDC10, KAT8, ABHD17B, ACSS2, LRRK2, NFASC, SMARCC2, CD2AP, POLR2B, ARHGEF12, STXBP5L, ATP5PB, MAP1A,
CKMT1A, SPTAN1, MAML3, MTHFD1L, NLGN3, TFDP1, SEPHS1, PHYHD1, MATN2, CDC50A, ARG2, SLC9A6, SLC25A4, NFATC2IP, SYT9, AP2B1, GEMIN5, KBTBD2, CHST2, NEDD4L, ZNF148, CAPRIN2, FAXC, EXOSC2, PXDC1,
PRRX1, SOS2, PRPSAP2, USP33, HEBP2, TMEM130, ACTR1A, WLS, CAMTA2, SLC35E1, FKBP8, FAT3, PCDH17, LUZP1, ZFP36, ESYT2, CORO1A, LRP11, CELF2, STAMBP, PITPNM2, TTLL1, TXNDC5, TP53INP2, PRRC2C,
FES, PRPF6, SSBP3, ATP6AP2, DES, SCARB2, ANK2, MEGF8, COG7, ACSL3, CCSER2, UNC80, ERVK3-1, TSC2, CD200, TSKU, B4GALT2, AMZ2, TJP1, PPP1R9A, CADPS, ZFX, PLEKHM3, ACAN, PRPS1,
SLC12A4, KDM1A, ACBD3, DOCK9, EIF1AX, FUT9, DGKH, CASC3, STRN4, ADAR, RDH11, VEZT, CNOT12, PTPRZ1, YJU2, SLC30A3, TANC2, AKT1, AMOTL2, PDZD2, SACM1L, NAT10, RASL10B, ELF2, BZW2,
VPS13B, STK4, KDM3B, EPRS1, ETNK1, USP49, FUT8, SPTLC2, TLCD4-RWDD3, MCTP1, ENSG00000289768, ENSG00000285283, NEGR1, NACC1, EPHA7, ABCA3, AKTIP, PDE8B, PRR12, RNF213, FCHO2, SAMD12, RAF1, PGR, ALG9,
CTPS1, CALM3, SPINT1, MXI1, SEZ6L, ZDHHC20, TOMM70, RNF19B, MARF1, SREBF2, SLC38A1, SEMA3G, CX3CR1, CNOT4, RASA1, BLZF1, TDP2, CHCHD6, AP1AR, HLA-DPA1, ENSG00000285238, ITGA11, RBFOX3, CLTC, NFKB1,
VSTM2A, ELK3, C22orf39, TP53, HNRNPUL1, RNF41, ADAMTSL1, DIP2B, EHD2, RAMAC, MAP2, FKBP4, GON4L

Targets supported by HITS-CLIP, Luciferase Reporter Assay (1):
ERBB2

Targets supported by HITS-CLIP, Luciferase Reporter Assay, Microarrays, PAR-CLIP, Western Blot, qPCR (1):
- CCNE2 (cyclin E2)

Targets supported by HITS-CLIP, Luciferase Reporter Assay, PAR-CLIP (1):
E2F3

Targets supported by HITS-CLIP, Luciferase Reporter Assay, PAR-CLIP, Western Blot, qPCR (1):
MET

Targets supported by HITS-CLIP, Luciferase Reporter Assay, Western Blot (2):
HNF4A, CDK6

Targets supported by HITS-CLIP, Luciferase Reporter Assay, Western Blot, qPCR (2):
GMNN, SIRT1

Targets supported by HITS-CLIP, Luciferase Reporter Assay, qPCR (1):
CCN5

Targets supported by HITS-CLIP, Microarrays (12):
LMCD1, GPX3, JAG1, A2ML1, DLGAP5, TTL, MCM6, TENM2, GUCY1A1, KIF11, SERPINE2, CDH6

Targets supported by HITS-CLIP, Microarrays, PAR-CLIP (3):
ARHGAP11A, CCNB1, TPX2

Targets supported by HITS-CLIP, PAR-CLIP (180):
AARS1, ACTB, ACVR1B, ADIPOR2, ADNP, ANKRD17, AP3M1, ARFIP2, ARHGAP12, ASH1L, ATG14, AXL, BARD1, BAZ2A, BBX, BCL2L13, BIRC6, BLTP1, BTG2, BTRC, CAMTA1, CAND1, CCDC6, CDC42SE1, CDK2,
CEBPG, CHD1, CHD4, CHD8, CLCN3, CLOCK, COPB2, COQ10B, CREBL2, CSDE1, CTSA, DAAM1, DCAF12, DDX5, DMXL1, DNAJA1, DPP8, DUSP1, EAF1, EMC2, EP300, EPC2, EVI5, EWSR1, FAF1,
FASN, FBXO28, FERMT2, FNDC3B, FOXJ3, FOXN3, GABARAP, GATAD2B, GMEB1, GMFB, GNA13, GNAI2, GXYLT1, HCFC1, HIPK1, HMCES, HSD17B10, HSDL2, JARID2, KHNYN, KMT2C, KMT2D, KPNB1, LAMA5, LEPROT,
LGR4, LOC112694756, LOC128125822, LRP1, MAP2K1, MAPK8IP3, MAPKAP1, MDM4, MED1, MED14, MGA, MIER3, MTCL1, MYH9, MYLIP, MYO9B, NAP1L4, NAV2, NHP2, NMT1, NRIP1, NUFIP2, NUP155, NUP98, OGT,
PAN3, PANK3, PEA15, PFN1, PGD, PHAF1, PIK3CB, PKP4, PLEKHA5, PLEKHA7, PNN, POM121C, PPM1K, PPP1R11, PPP1R12A, PPP4R3A, PPT1, PRPF8, PSMD7, PTPN4, QSER1, RAB21, RARA, RDX, RELN,
RPL11, RPRD2, RRP1B, SEC24B, SEC61A1, SEPTIN7, SERINC1, SF3B3, SLC1A5, SLC35G2, SLC39A10, SMG7, SNAP23, SNTB2, SRI, SRPRA, STK38L, SUMF2, SUPT16H, SYNGR2, TAF5L, TBL1XR1, TENT5C, THBS1, TM9SF3,
TNRC6B, TOB1, TOX4, TRIB1, UBE2Q1, UBN2, UBP1, UBR5, UPF1, USP54, UTP20, UTP25, VAMP3, VMA12, VPS72, VTI1B, WDR47, WDR7, WNK1, XBP1, YTHDF2, YWHAZ, YY1, ZBTB10, ZBTB20,
ZC3H7A, ZDHHC16, ZHX2, ZNF367, ZNF462

Targets supported by HITS-CLIP, TRAP (1):
MYC

Targets supported by HITS-CLIP, qCLASH (1):
LYPLA1

Targets supported by Luciferase Reporter Assay, PAR-CLIP, Western Blot, qPCR (1):
HDAC1

Targets supported by Luciferase Reporter Assay, Western Blot (1):
- CDC25A (cell division cycle 25A)

Targets supported by Microarrays (78):
H2BC14, FOXM1, H1-1, CDCA7, PRR11, VIM, CENPI, BRCA1, DSC3, CCNA2, PRC1, H2AC21, EXO1, CENPK, SPRR2E, CENPW, DEPDC1, SHCBP1, TTK, KIF2C, TOP2A, CRCT1, CDKN3, SACK1D, CLSPN,
MAD2L1, ARHGDIB, PBK, CCNB2, H3C7, NCAPG, AKR1B10, ANKRD22, CDC6, RAD51AP1, UBE2C, CIP2A, TYMS, CDK1, NDRG1, POSTN, FAM111B, TGFBI, SLC39A8, VCAN, CTSV, ANLN, SPC25, CDCA2, CRIP2,
GLB1L3, TRIP13, MKI67, NUF2, CEP55, ERCC6L, STAC, HJURP, IVL, PLK1, SGO1, BUB1, NDC80, RRM2, NCAPG2, HELLS, AREG, SPRR2B, H3C11, PTTG1, SPAG5, H1-5, KIF23, CENPF, NUSAP1,
PTHLH, KNL1, SLC46A3

Targets supported by Microarrays, PAR-CLIP (3):
- FAM171B (family with sequence similarity 171 member B)
- KIF20A (kinesin family member 20A)
- DTL (denticleless E3 ubiquitin protein ligase adapter)

Targets supported by PAR-CLIP (218):
ABT1, ACAD9, ADRM1, ANAPC11, ANKRD26, AP1G2, APPBP2, ARHGAP19, ARHGAP5, ASCC3, ATF7, ATIC, ATXN1L, ATXN7L3, BNIP2, BUB3, CACNB2, CAPRIN1, CASP8AP2, CCDC85C, CCNT1, CD200R1, CDC23, CDH8, CEBPB,
CHERP, CHFR, CHST3, CLUH, CNEP1R1, CNNM2, COIL, COX10, CPA4, CRK, DAZAP2, DCAF16, DCP1A, DNAJB12, DNAJB6, DUS2, DUSP5, DYNC1LI2, EFNB1, ELAVL1, ELP5, ELP6, EMC8, EMSY, EPS15L1,
ERBIN, ETF1, EXT1, FANCL, FBXL4, FDFT1, FEM1B, FHIP1A, FIZ1, GALNT7, GATAD1, GINS3, GMPPB, GOLGA7, GOLPH3, GOSR2, GPR156, GPR180, GRINA, HAUS2, HELB, HMGCR, HNRNPA1, HNRNPDL, HNRNPLL,
HOXB8, HOXC6, HSPA1B, IL1RAP, INAVA, IPO11, ITGAV, ITPRID2, IVNS1ABP, KCTD20, KHDC4, KLF2, KLHDC7B, KLHL14, KMT2E, LAMP1, LMNB1, LMNB2, LRIF1, LRRC61, MAP2K3, MAP3K20, MAP3K21, MAPK6, MGST1,
MIP, MISO1, MIX23, MPHOSPH6, MRPS21, MT-ATP6, MT3, MTAP, MTHFD2, MYCBP, NACA, NECTIN1, NEDD1, NFE2L2, NOC2L, NPM1, NPNT, NR3C1, NR4A2, NUAK2, PCBP2, PCNA, PCNP, PDP2, PHF20L1,
PIAS1, PPP2CA, PPP2R5D, PPP3R1, PRDM2, PTER, PUM1, QPCT, QPRT, QSOX1, RAB11FIP2, RAB14, RAB1B, RAB34, RAB5IF, RAC1, RAD23B, RAVER1, RBBP9, RBL2, RBM39, RBM47, RBMS2, RHOBTB1, RNF103,
RNF11, RNF25, RPL30, RPL6, RPS6KA6, RTN4, RXRB, SAR1B, SCAF11, SCAF8, SCO1, SDHB, SEMA4B, SEMA6D, SERBP1, SESN2, SF3A3, SGMS1, SGPP1, SH3RF1, SIAH2, SKIL, SLC25A36, SLC41A1, SLFN5,
SMC2, SMUG1, SNIP1, SPRY1, SRC, SRM, STEAP4, STON2, SYDE2, TAF9, TCF4, TEX2, THOC3, TKT, TMED8, TMEM127, TMEM258, TMEM259, TNFAIP8, TNFRSF10D, TRAF7, TRIM24, TRIM26, TXNRD1, UBE2D3,
UBE2V2, UPF2, USP22, USP28, USP9X, UTP4, VGLL4, WDR18, WIZ, XRN1, YBX3, ZBED5, ZNF138, ZNF143, ZNF385D, ZNF398, ZNF549, ZNF816

Targets supported by Western Blot (1):
- CDK4 (cyclin dependent kinase 4)
